Organism: Homo sapiens
Source: Harmonizome dataset PFOCR Pathway Figure Associations 2024
Set type: pathway
Association: protein-pathway associations extracted from figures in published literature
Measurement: association by literature curation

Genes (10):
- IRF3 (interferon regulatory factor 3)
- TNF (tumor necrosis factor)
- TLR3 (toll like receptor 3)
- IL1B (interleukin 1 beta)
- MMP9 (matrix metallopeptidase 9)
- TLR4 (toll like receptor 4)
- ABCA1 (ATP binding cassette subfamily A member 1)
- ABCG1 (ATP binding cassette subfamily G member 1)
- MT-CO1 (mitochondrially encoded cytochrome c oxidase I)
- NOD2 (nucleotide binding oligomerization domain containing 2)

Set: PMC1386115__F3
Integration of lipid metabolic and inflammatory signaling in macrophages by LXRs (Pathway Figure Optical Character Recognition, )
Study: PMC1386115
Link: https://pfocr.wikipathways.org/figures/PMC1386115__F3.html
